BCL7C
Homo sapiens, Harmonizome dataset NURSA Protein-Protein Interactions

B-cell CLL/lymphoma 7C. This gene is identified by the similarity of its product to the N-terminal region of BCL7A protein. The BCL7A protein is encoded by the gene known to be directly involved in a three-way gene translocation in a Burkitt lymphoma cell line. The function of this gene has not yet been determined. Two transcript variants encoding different isoforms have been found for this gene. [provided by RefSeq, Nov 2013] (NCBI Entrez Gene Database, 9274)

Link: http://www.ncbi.nlm.nih.gov/gene/9274
Set type: interacting protein
Association: protein-protein associations by co-occurrence of proteins in complexes recovered using IP-MS
Measurement: protein complex by immuno-precipitation followed by mass spectrometry

Genes (8):
- SMARCD1 (SWI/SNF related BAF chromatin remodeling complex subunit D1)
- SMARCE1 (SWI/SNF related BAF chromatin remodeling complex subunit E1)
- SMARCC1 (SWI/SNF related BAF chromatin remodeling complex subunit C1)
- ARID1A (AT-rich interaction domain 1A)
- DPF2 (double PHD fingers 2)
- SMARCA2 (SWI/SNF related BAF chromatin remodeling complex subunit ATPase 2)
- SMARCD2 (SWI/SNF related BAF chromatin remodeling complex subunit D2)
- ARID1B (AT-rich interaction domain 1B)
